Organism: Caenorhabditis elegans
Source: WormEnrichr library GO Biological Process GeneRIF
Set type: genes linked to the term through PubMed papers that mention both

Genes (18):
- arl-8 (ADP-ribosylation factor-like protein 8B)
- ceh-28 (Homeobox protein ceh-28)
- clec-38 (C-type lectin domain-containing protein 38)
- elks-1 (ELKS/RAB6-interacting/CAST family member 2)
- nab-1 (Neurabin-1)
- nlg-1 (Carboxylesterase type B domain-containing protein;Neuroligin-1)
- sel-10 (F-box/WD repeat-containing protein sel-10)
- skr-1 (Skp1-related protein)
- syd-1 (Rho GTPase-activating protein syd-1)
- syd-2 (Liprin-alpha)
- syg-1 (Ig-like domain-containing protein;Synaptogenesis protein syg-1)
- tba-1 (Tubulin alpha chain)
- tom-1 (Lethal giant larvae homologue 2 domain-containing protein;V-SNARE coiled-coil homology domain-containing protein)
- unc-10 (Rab-3-interacting molecule unc-10)
- unc-13 (Phorbol ester/diacylglycerol-binding protein unc-13;Protein kinase C)
- unc-18 (Acetylcholine regulator unc-18)
- unc-3 (Transcription factor unc-3)
- vps-50 (Vps54_N domain-containing protein)

Set: regulation of synapse assembly (GO:0051963)
